Organism: Homo sapiens
Source: Gene Ontology annotations
Aspect: cellular component
Evidence codes: IDA direct assay; IEA electronic annotation

Genes annotated directly (13):
- KIF23 (kinesin family member 23): located in, IDA; IEA
- CHMP4C: located in, IDA PMID:22422861; IEA
- CAPG (capping actin protein, gelsolin like): located in, IDA PMID:19166812
- DCDC1 (doublecortin domain containing 1): located in, IDA PMID:22159412; IEA
- CEP55 (centrosomal protein 55): located in, IDA PMID:18641129; IEA
- MICAL3 (microtubule associated monooxygenase, calponin and LIM domain containing 3): located in, IDA
- NUP62 (nucleoporin 62): located in, IDA PMID:19166812
- VPS4A (vacuolar protein sorting 4 homolog A): located in, IDA (existence overlaps cytokinesis) PMID:20616062; IEA
- VPS4B (vacuolar protein sorting 4 homolog B): located in, IDA (existence overlaps cytokinesis) PMID:20616062; IEA
- OR2A4 (olfactory receptor family 2 subfamily A member 4): located in, IDA PMID:22888021
- PDCD6IP (programmed cell death 6 interacting protein): located in, IDA PMID:18641129; IEA
- ARF6 (ARF GTPase 6): located in, IDA PMID:23603394; IEA
- IST1 (IST1 factor associated with ESCRT-III): located in, IDA PMID:19129479

Genes annotated directly: located in, IEA (12):
- ANKRD45 (ankyrin repeat domain 45)
- BIRC6 (baculoviral IAP repeat containing 6)
- CNTRL (centriolin)
- EXOC1 (exocyst complex component 1)
- EXOC2 (exocyst complex component 2)
- EXOC4 (exocyst complex component 4)
- EXOC6 (exocyst complex component 6)
- EXOC7 (exocyst complex component 7)
- RACGAP1 (Rac GTPase activating protein 1)
- RALA (RAS like proto-oncogene A)
- TSG101 (tumor susceptibility 101)
- ZFYVE19 (zinc finger FYVE-type containing 19)

Shown not to apply (1):
- RAN (RAN, member RAS oncogene family): located in, IDA PMID:19166812

GO term: Flemming body
A cell part that is the central region of the midbody characterized by a gap in alpha-tubulin staining. It is a dense structure of antiparallel microtubules from the central spindle in the middle of the intercellular bridge.
Identifier: GO:0090543
Parent terms: is a cellular anatomical structure; part of midbody
